Disease: intellectual disability-severe speech delay-mild dysmorphism syndrome
Species: Danio rerio
Database: Alliance of Genome Resources disease annotations
Description: A syndromic intellectual disability characterized by global developmental delay with moderate to severe speech delay, dysmorphic craniofacial features, and gross motor skill delays that particularly affects expressive speech that has material basis in heterozygous mutation in the FOXP1 gene on chromosome 3p13.
Identifier: DOID:0111331
Synonyms: FOXP1 haploinsufficiency; FOXP1-RELATED CONDITION; FOXP1-Related Neurodevelopmental Disorder; FOXP1 syndrome; IDDLA; intellectual developmental disorder with language impairment and with or without autistic features
Parent terms: is a autosomal dominant disease; is a syndromic intellectual disability; is a autistic disorder; is a Language Development Disorders
Evidence codes: IEA electronic annotation

Associated genes (2):
- foxp1a (forkhead box P1a): implicated via orthology, IEA based on FOXP1 (Hsa)
- foxp1b (forkhead box P1b): implicated via orthology, IEA based on FOXP1 (Hsa)
